Microcephaly-intellectual disability-sensorineural hearing loss-epilepsy-abnormal muscle tone syndrome ORPHA:457351
Homo sapiens, Enrichr library Orphanet Augmented 2021

Set type: genes associated with a disease
Resource: http://www.orphadata.org/

Genes (101):
- AFG2A (AAA ATPase AFG2A)
- ALMS1 (ALMS1 centrosome and basal body associated protein)
- ANKRD36 (ankyrin repeat domain 36)
- ANKRD36C (ankyrin repeat domain 36C)
- AQR (aquarius intron-binding spliceosomal factor)
- ARHGAP11B (Rho GTPase activating protein 11B)
- ARID2 (AT-rich interaction domain 2)
- ATAD5 (ATPase family AAA domain containing 5)
- BDP1 (BDP1 general transcription factor IIIB subunit)
- BRCA2 (BRCA2 DNA repair associated)
- CASP8AP2 (caspase 8 associated protein 2)
- CCDC18 (coiled-coil domain containing 18)
- CDKAL1 (CDKAL1 threonylcarbamoyladenosine tRNA methylthiotransferase)
- CEP128 (centrosomal protein 128)
- CEP135 (centrosomal protein 135)
- CEP152 (centrosomal protein 152)
- CEP192 (centrosomal protein 192)
- CEP295 (centrosomal protein 295)
- CEP350 (centrosomal protein 350)
- CEP57L1 (centrosomal protein 57 like 1)
- CEP76 (centrosomal protein 76)
- CEP83 (centrosomal protein 83)
- CEP97 (centrosomal protein 97)
- CPSF2 (cleavage and polyadenylation specific factor 2)
- CTDSPL2 (CTD small phosphatase like 2)
- ERCC6L2 (ERCC excision repair 6 like 2)
- FANCM (FA complementation group M)
- GDAP2 (ganglioside induced differentiation associated protein 2)
- GSTCD (glutathione S-transferase C-terminal domain containing)
- H1-4 (H1.4 linker histone, cluster member)
- H2AC20 (H2A clustered histone 20)
- H2AC21 (H2A clustered histone 21)
- H2BC15 (H2B clustered histone 15)
- H3C2 (H3 clustered histone 2)
- H4C2 (H4 clustered histone 2)
- H4C3 (H4 clustered histone 3)
- HELLS (helicase, lymphoid specific)
- ICE2 (interactor of little elongation complex ELL subunit 2)
- INTS6 (integrator complex subunit 6)
- KIAA0586 (KIAA0586)
- LCLAT1 (lysocardiolipin acyltransferase 1)
- LIN54 (lin-54 DREAM MuvB core complex component)
- MCM8 (minichromosome maintenance 8 homologous recombination repair factor)
- MCPH1 (microcephalin 1)
- METTL8 (methyltransferase 8, tRNA N3-cytidine)
- MGA (MAX dimerization protein MGA)
- MMS22L (MMS22 like, DNA repair protein)
- MPHOSPH9 (M-phase phosphoprotein 9)
- MRE11 (MRE11 double strand break repair nuclease)
- MTBP (MDM2 binding protein)
- MTPAP (mitochondrial poly(A) polymerase)
- NAA15 (N-alpha-acetyltransferase 15, NatA auxiliary subunit)
- NAA25 (N-alpha-acetyltransferase 25, NatB auxiliary subunit)
- NOL9 (nucleolar protein 9)
- NPAT (nuclear protein, coactivator of histone transcription)
- NUP155 (nucleoporin 155)
- ORC2 (origin recognition complex subunit 2)
- PARGP1 (PARG pseudogene 1)
- PGM5P2 (phosphoglucomutase 5 pseudogene 2)
- POMK (protein O-mannose kinase)
- PUS7L (pseudouridine synthase 7 like)
- RBL1 (RB transcriptional corepressor like 1)
- RBM15 (RNA binding motif protein 15)
- RBM28 (RNA binding motif protein 28)
- RIF1 (replication timing regulatory factor 1)
- RNF168 (ring finger protein 168)
- RO60 (Ro60, Y RNA binding protein)
- RPAP2 (RNA polymerase II associated protein 2)
- SBNO1 (strawberry notch homolog 1)
- SENP5 (SUMO specific peptidase 5)
- SHPRH (SNF2 histone linker PHD RING helicase)
- SLC60A2 (solute carrier family 60 member 2)
- SMG1P1 (SMG1 pseudogene 1)
- SPICE1 (spindle and centriole associated protein 1)
- SRFBP1 (serum response factor binding protein 1)
- STXBP4 (syntaxin binding protein 4)
- TAS2R30 (taste 2 receptor member 30)
- TBC1D31 (TBC1 domain family member 31)
- TBC1D32 (TBC1 domain family member 32)
- TOR1AIP2 (torsin 1A interacting protein 2)
- TSEN2 (tRNA splicing endonuclease subunit 2)
- USP37 (ubiquitin specific peptidase 37)
- UTP20 (UTP20 small subunit processome component)
- XRCC2 (X-ray repair cross complementing 2)
- ZGRF1 (zinc finger GRF-type containing 1)
- ZNF121 (zinc finger protein 121)
- ZNF124 (zinc finger protein 124)
- ZNF283 (zinc finger protein 283)
- ZNF451 (zinc finger protein 451)
- ZNF460 (zinc finger protein 460)
- ZNF490 (zinc finger protein 490)
- ZNF543 (zinc finger protein 543)
- ZNF557 (zinc finger protein 557)
- ZNF573 (zinc finger protein 573)
- ZNF644 (zinc finger protein 644)
- ZNF714 (zinc finger protein 714)
- ZNF724 (zinc finger protein 724)
- ZNF765 (zinc finger protein 765)
- ZNF850 (zinc finger protein 850)
- ZRANB3 (zinc finger RANBP2-type containing 3)
- ZZZ3 (zinc finger ZZ-type containing 3)
